dihydroxy-acid dehydratase activity
Aspergillus nidulans FGSC A4, Gene Ontology annotations

Catalysis of the reaction: (2R)-2,3-dihydroxy-3-methylbutanoate = 3-methyl-2-oxobutanoate + H2O.

Identifier: GO:0004160
Parent terms: is a hydro-lyase activity
Aspect: molecular function
Evidence codes: IBA biological aspect of ancestor; IEA electronic annotation; ISA sequence alignment

Genes annotated directly (4):
- ANIA_07358 (IlvD/Edd family dehydratase): enables, ISA PMID:20081005
- ilv3 (dihydroxy-acid dehydratase ILV3): enables, IBA; IEA; ISA PMID:20081005
- ilv3B (putative mitochondrial dihydroxy acid dehydratase): enables, IBA; IEA
- ilv3C (putative dihydroxy-acid dehydratase): enables, ISA PMID:20081005
